# Fetal Development-L2-Placenta-Extravillous Trophoblasts

Organism: Homo sapiens
Source: Enrichr library Azimuth 2023
Set type: marker genes of a cell type
Resource: https://azimuth.hubmapconsortium.org/

Genes (9):
- ADAM12 (ADAM metallopeptidase domain 12)
- FLT1 (fms related receptor tyrosine kinase 1)
- FSTL3 (follistatin like 3)
- ISM2 (isthmin 2)
- NOTUM (notum, palmitoleoyl-protein carboxylesterase)
- PAPPA2 (pappalysin 2)
- PRG2 (proteoglycan 2, pro eosinophil major basic protein)
- QSOX1 (quiescin sulfhydryl oxidase 1)
- SERPINE2 (serpin family E member 2)
